GTEx Colon 20-29 vs 30-39
Homo sapiens, Harmonizome dataset GTEx Tissue-Specific Aging Signatures

aging signature described by "GTEx [Tissue] [Background Age] vs [Sample Age]" (Genotype Tissue Expression)

Set type: tissue sample
Association: gene-tissue sample associations by differential expression of gene across tissue samples
Measurement: gene expression by RNA-seq

Increased expression (250):
WASH2P, MAN2B2, CRYBB2P1, EIF3J-DT, ZBED11, NDUFAF4P3, ZNF572, THNSL2, RIMOC1, TMEM72-AS1, ZNF19, USP40, CLK1, LINC00115, CLK4, SH3D19, SPATA41, LINC01124, ST7L, ZNF630, RBM5, CECR7, ZNF616, TMEM140, STARD7-AS1,
TMC2, FAM153A, EYA4, ZSWIM7, POLL, ATG13, TK1, ZNF226, WDR13, RNF216P1, ERCC6, SORBS3, HELQ, YIPF4, ZNF407-AS1, KCNQ1OT1, THAP9, LINC00339, RFNG, ENDOV, CLBA1, PCBP1-AS1, TXNRD2, CYB5R5, CUTALP,
RBM10, THAP8, PIERCE2, PHAF1, TLCD5, IRF2, PEX6, PEX2, THUMPD2, IZUMO4, CYP4V2, TAS2R5, TAS2R4, PIGV, CTC-338M12.4, CUL4B, PLCG1, THAP10, ITPR1-DT, CROCCP3, ILF3-DT, PDLIM2, PDLIM5, PDRG1, TBX19,
PEAR1, IQCK, DRC9, PLXDC2, CRBN, CREBL2, CYP2E1, PFN1P2, CYBRD1, THAP7, TEX56P, CPAMD8, THAP5, THAP3, CXXC1, THAP6, PHF14, COMMD9, FAXDC2, PELI2, TBCE, SDHAP1, SDHAP3, MFSD8, CYB5D2,
ABCA9, CST3, COMMD6, COMMD7, CRPPA, PHF11, SLC9D1, CWF19L2, PHF19, TIA1, JADE1, CYP21A2, TMEM126B, CPEB1-AS1, TMEM117, GPX4, TMEM116, TLR5, TIMM29, COPS9, CPLANE1, TMEM18, ING3, COMMD2, ITFG2,
PEX12, INSYN2A, COL23A1, CYP11A1, GPR137, CREBRF, GPX8, THOC1, THCYTX, PHF20L1, PI4KAP1, THAP7-AS1, RASAL2, TBX6, PIK3C3, PLA2G4B, SEC24B-AS1, JAK2, TMEM204, TMEM203, ITGA9-AS1, CTBP1, TMED4, ITSN1, PEBP1,
COMT, COMP, TIGD1, TIGD7, TBC1D13, PHOSPHO2, TMCC1, TMEM101, ITGAE, TMEM132B, JPX, EIF4HP2, COPS7B, PIH1D1, PIH1D2, TBC1D17, SEC14L6, THAP1, TAS2R20, CYTH3, PFN4, IRAK1BP1, GPHRA, DAGLB, FAM76A,
FAM76B, CYP1B1-AS1, PLA2G6, TIAL1, TEX22, TMEM185A, FANCM, PDPR, PHF3, PLLP, GPS2, GPS1, THYN1, CYP27A1, IL3RA, ITGB5, PLD3, FAM86FP, CRNKL1, SEC61A2, PID1, ZSCAN20, PERP, TMEM218, TMEM219,
PFDN4, PFDN5, PGAM1P8, TMEM128, RASSF1-AS1, COQ7, PLEKHM3, TDRD6, TLK1, PLSCR4, GPR137B, TEF, IMPDH1P8, CSMD1, COL16A1, THUMPD3-AS1, TCAF1, CRIM1, RAPSN, IRS2, CYP1B1, TCAIM, TFAP2A-AS1, TAS2R19, TJAP1,
TFDP2, CYP20A1, PLGLB1, TBCK, CYP21A1P, TBC1D2B, TBC1D20, TBC1D23, PEAK1, SEC22A, THEM4, RBM12B, GPNMB, RASSF1, CPLX3, FBXL12, IKZF2, IKZF5, CYP2T1P, INTS4, RASA4CP, CYGB, TFCP2, IL17D, SEMA3B-AS1

Decreased expression (250):
G0S2, RPS26, ARG1, POSTN, ADGRG2, TMEM70, KLF10, TIFA, IRF1, PP2D1, DGAT2, SIRPB1, SELL, TNF, CISH, KDM6B, ICAM1, VNN2, ICAM3, NFKBIE, USP10, NOMO2, SOX4, SLCO3A1, HIBCH,
SLC39A8, SLC39A5, SOX9, GCLM, SLC7A5P1, SLC39A7, GPR75, GGCT, GJA1, HAS1, SNRPE, HAS3, SNRPF, SNRPB, HENMT1, IGLV2-14, SNORD22, HELLS, GPR3, GJA5, GPR160, SLC5A9, SLC5A6, HGD, GPR158,
HES6, HIF1A, SOX18, IFNAR2, SNRPA1, HHIP-AS1, IFITM1, SLC25A44, IGKV1-5, IER5, IER3, SLC5A1, SNRPGP2, GYPE, HELLPAR, SIK1, GNL2, GNL3, HEXIM1, IKBKE, HEATR1, IL22RA1, GJB2, GPR15LG, GIPR,
IGKV4-1, GPCPD1, GCA, GCSAM, GATA3, GPSM3, GPHN, IQGAP3, IL16, HAL, SMG1P6, GOT2, GOT1, IGFLR1, SNORC, H2AC11, H3-3B, H2BC5, H2BC12, SINHCAF, H2AX, SLC7A11, IGKV3-20, GBP5, SND1,
GPX2, SNORA52, IL1RN, HAPLN3, HAPLN1, IL17RB, GRB7, SP140, GOLGA6L9, H2BC18, SMARCA4, SLC50A1, SNX20, GGT6, GSPT1, GPATCH4, GZMA, GZMM, IL1R1, IL1R2, SOCS3, GINS4, GINS2, GLI1, SORL1,
GSR, SLC9A2, SLAMF1, SLAMF7, IFRD2, IL12RB1, GNG4, GCH1, IGHG3, IGHG1, SLC52A3, SLC47A1, GART, GNL3L, SLC29A2, IL36R, HAGLROS, GPRIN2, HCK, SNHG4, GATAD2A, GRK6, HHIP, SLC25A51, GP1BA,
SLA2, IGLV1-51, SOWAHA, SMAD6, GTSE1, IKBKG, HELB, HDAC2, GPR18, SOD2, IL1B, GRIN3A, SLC38A5, GTF2H2, IFI30, GCGR, GPC2, SNRPD1, SNRPD3, SLC7A1, GUSBP5, GOLGA2P10, GDPGP1, IL18RAP, SLC38A3,
SOSTDC1, GPR65, SNORD10, GTF2A1L, SLC31A1, IGF1, GADD45B, SLC37A1, IGSF3, IGSF6, IGSF9, GFM1, SMIM12, GNE, GCNT3, GNG3, GMFG, SNORA73B, IKZF3, IKZF4, GORASP2, IGLC2, IGHV3-23, HIC2, SPAG1,
GPA33, HACD3, SLC38A4, IGHA1, SLC39A14, GRPEL1, GRIN2B, GAPDH, SMG1P3, IGHM, SNRPGP10, GTPBP4, SLC35B2, SLC44A4, GPRIN1, GPRIN3, SNORA44, SLC43A2, GNPNAT1, IGHA2, SHKBP1, SNAI1, IGKJ1, IL18BP, GNB2,
GPRC5A, GUCA2A, GSTO2, GABRG2, GMIP, SMAGP, SLC7A4, GMDS, IGKC, GGN, GGH, IFT57, SMC4, SMARCB1, GALE, HELZ2, GPD1, SNX10, GALNT3, GALNT6, GALNT5, GALNT4, GALNT8, GOLGA2P7, SNHG15
